Organism: Homo sapiens
Source: Enrichr library DepMap WG CRISPR Screens Broad CellLines 2019
Set type: genes whose CRISPR knockout reduces the fitness of a cancer cell line
Resource: https://depmap.org/

Genes (489):
RPE65, LPAR2, GNAI3, ATP1B3, USP1, OR1E2, C16orf86, H3-3B, CLCC1, FGFR1, CHTOP, DLGAP5, LCMT1, OLFM4, MRM2, PPP6R2, SLC35A1, UXS1, DIDO1, AHCYL1, UBE2C, RNF123, PTTG1, GPATCH1, SLC35C1,
MSL1, SLC25A25, C12orf56, MRPL47, WDR59, TIGD1, SETD1B, DERL2, ADNP, HAX1, CMIP, KMT2D, FANCG, C3orf38, PFDN4, BRD8, TFAP4, CD2BP2, TUBD1, NDUFS8, YWHAZ, CTBP2, CDC25B, FANCD2, PEX26,
SREK1, GNG13, SEPHS1, UBN2, HNRNPCL1, ERCC4, CNEP1R1, ZMIZ1, SOX9, NAGLU, HNRNPUL2, MGAT1, VWA1, NDUFB9, TBX2, FANCA, GSC2, ZNF281, ASNS, CLPS, FRG1, WDR83OS, PAXIP1, EZH2, H2BC18,
LCN10, LINC02875, RBX1, STK11, EPC2, JUN, PPME1, KRTAP21-1, TBP, DDX31, BHLHA15, DDX39B, PHKG1, GATAD2A, SETX, NFATC2IP, BPTF, DTD2, PSME3, BRPF1, TFG, ABCG1, WWTR1, AIP, CENPF,
ALG8, TMEM82, HNRNPA0, VPS8, PIK3CA, SIVA1, RAB18, TRAF2, PAGR1, ARID3A, OVOL2, SLC1A5, SLC35B2, CSH2, DNMT1, ZNF24, ZZZ3, HS6ST1, C1orf74, ME2, MOK, TVP23C, TWIST1, CHD1, XRCC4,
CEP152, MDC1, ATXN7L3, SMR3B, ACD, SLX9, TAF1A, TAF4, MGA, JTB, FKBP1A, NXT1, RAB7A, TMEM165, ZNF174, FDX1, SMARCD1, DSCC1, NAA40, TMEM64, CCNF, OR4N2, MAD2L1BP, VPS36, APLNR,
FANCL, FOSL1, KIF18B, MEAF6, ANKRD11, PPP2R2A, PDZK1IP1, ARHGEF7, H1-4, NIPBL, ZNF283, KIF20B, ATP2B1, CTNNB1, FAAP100, CEP135, NDUFS1, WBP1L, CSNK2A1, PSAT1, COX6A1, VPS16, ZEB2, INTS12, CREB1,
LEO1, MINDY2, CYB5R4, ZNHIT1, RFWD3, ZC3H11A, FANCM, ZNF649, OTUB1, VPS54, ATP5PO, ACTN1, JHY, LIG1, PALB2, MAN2C1, TRAF3, ZNF292, OST4, WAPL, LDB1, CEP68, ARPC2, CCDC137, CIRSR,
FANCC, XYLT2, NDUFA9, KIF2C, ZBTB2, NDST1, INO80B, IHO1, ETV5, TMEM240, DAXX, CREBBP, EED, SMARCA4, KNTC1, HNRNPA1L2, KDM4A, CDCA3, POU2F1, GPHRA, MAPRE1, NPIPA5, PARP1, SERF2, ZNF100,
SLC39A9, CTAGE9, MEX3A, RPS27L, RBM33, ST20, CAMSAP2, DPY30, SGCE, SHOC2, SLC16A1, DPPA2, RNASEH2A, C19orf25, STRA13, MDM2, CUL7, BEND3, LURAP1, RBM4, USP19, LSM10, ZNF593, PDS5A, MSRB1,
PPM1D, TM2D1, UBIAD1, USP6, PDS5B, TADA1, CLK2, WDR89, RAC3, MICOS13, ZC3H3, INO80C, OR2A1, CENPP, BLTP2, AAAS, B4GALT7, ZNF383, C10orf95, S100A11, TEPSIN, MAPK1, SLC25A19, MRPS30, FOXL2,
TRIM49C, RBSN, AUNIP, PPP1R14B, FBXO28, CENPU, FANCI, SMURF2, LENG1, TBC1D22B, ASF1A, TDP2, EIF2AK4, DROSHA, CABIN1, KLF7, H2BC10, ATP5PB, PSPC1, TAF12, ZNF622, H2BC3, ZNF169, AEBP2, SPAG5,
DLST, WDR47, MEMO1, CCS, TTF1, TRIM37, ZC3HC1, KIF20A, UTP6, ALG5, MAML2, IPO5, ARMC5, OGFOD1, C8orf33, RRAGD, GOLGA6L10, CCNT1, USE1, ZFTRAF1, PRKCSH, TRAPPC2L, TBC1D28, MIB1, WHAMM,
DNAJC13, B3GAT3, STT3B, TNFRSF8, EXT1, ACTR5, BRIP1, SOS1, NUP50, TGIF1, BTG1, DDX19B, OR8A1, ASPM, NAA30, PLCG1, PIAS1, BIRC2, MED31, RHEB, SRRD, FGFR2, RPL13A, WDR83, PRPF39,
CDK12, RPL22L1, KRTDAP, VPS72, SLC25A28, NABP2, CTDNEP1, WDR48, FANCF, ATP5MC1, KMT2C, SLC31A1, IMPA2, EIF3J, FLOT1, MTRNR2L1, KRTAP9-4, YBX3, NSRP1, AP2B1, CCDC144A, YAF2, UGP2, PRKAR1A, TM2D2,
ZNF506, SPDYE1, MATR3, UBE2Q1, GON4L, PCNX3, KAT7, RPUSD3, ZNF148, TIPRL, MDM4, BICRA, NDUFA10, DDN, XRCC1, NCOA4, IGF2BP2, COX19, ANKRD17, BTBD9, MYCBP, CENPO, VPS39, SET, QRICH1,
FRS2, BICD2, HIPK1, RASGRP1, LSM14A, UBE2T, PRAMEF17, CTU1, KLF16, FOXM1, UBE2J2, DPPA3, H2BC15, PDCL, USP17L5, INPP4A, RIF1, KRTAP10-9, DHX29, SNRPB2, VPS45, KCTD10, ZNF511, CHLSN, RMND1,
METTL23, DNAJA1, EP300, CRAMP1, MT2A, NBPF15, DHX38, NPM3, EXT2, OGDH, GOLGA6L6, CHTF18, TAF6L, MTX2, POLR1G, CYLD, UBAP2L, UCHL5, DTX2, HSP90AB1, SRD5A3, OGA, TPM2, OSBP, VPS37C,
UPF3A, SPTSSA, FANCE, GOT2, BRD1, MAPKAP1, FAAP24, DAZAP1, SLC39A10, LIG4, CCP110, CPAMD8, PABIR1, H3-5, GLRX3, OBP2A, FAAP20, HNRNPA2B1, UGCG, NFKB2, YPEL1, TRIP13, BRAP, EPC1, EAF1,
ZBTB7A, PHIP, POLE3, NCOA6, MEN1, TWF1, FAM219A, POLQ, CAMLG, PPM1G, RPUSD4, BOLA2, BOD1, BRD9

Gene set: JMU-RTK-2
